Organism: Homo sapiens
Source: Alliance of Genome Resources disease annotations
Evidence codes: IAGP association of genotype and phenotype

Associated genes (1):
- KRT1 (keratin 1): implicated, IAGP

Disease: epidermolytic palmoplantar keratoderma 2
An epidermolytic palmoplantar keratoderma that has material basis in heterozygous mutation in the KRT1 gene on chromosome 12q13.13.
Identifier: DOID:0070551
Synonyms: EPPK2
Parent terms: is a autosomal dominant disease; is a epidermolytic palmoplantar keratoderma
